Organism: Mycobacterium tuberculosis H37Rv
Source: iModulonDB, dataset modulome
Method: independent component analysis of an RNA expression compendium
Expression variance explained: 3.06%

Member genes:
- ssb (Rv0054): single-strand DNA-binding protein [Replication, recombination and repair]
- rpsR1 (Rv0055): 30S ribosomal protein S18 [Translation, ribosomal structure and biogenesis]
- rplI (Rv0056): 50S ribosomal protein L9 [Translation, ribosomal structure and biogenesis]
- Rv0057: hypothetical protein
- dnaB (Rv0058): replicative DNA helicase [Replication, recombination and repair]
- Rv0059: hypothetical protein [Cell wall/membrane/envelope biogenesis]
- Rv0060: hypothetical protein [Function unknown]
- Rv0071: maturase [Replication, recombination and repair]
- Rv0094c: hypothetical protein [Defense mechanisms]
- Rv0095c: hypothetical protein [Defense mechanisms]
- Rv0181c: hypothetical protein [Function unknown]
- sigG (Rv0182c): ECF RNA polymerase sigma factor SigG [Transcription]
- Rv0184: hypothetical protein [Function unknown]
- Rv0185: hypothetical protein
- bglS (Rv0186): beta-glucosidase BglS [Carbohydrate transport and metabolism]
- Rv0336: hypothetical protein [Defense mechanisms]
- Rv0515: hypothetical protein [Defense mechanisms]
- Rv0605: IS1536 family serine type transposase [Replication, recombination and repair]
- Rv0607: hypothetical protein
- Rv0621: membrane protein [Function unknown]
- Rv0921: resolvase [Replication, recombination and repair]
- Rv0922: transposase [Replication, recombination and repair]
- Rv1000c: hypothetical protein [Replication, recombination and repair]
- Rv1128c: hypothetical protein [Defense mechanisms]
- Rv1148c: hypothetical protein [Defense mechanisms]
- Rv1277: hypothetical protein [Replication, recombination and repair]
- Rv1278: hypothetical protein [Replication, recombination and repair]
- Rv1279: GMC-type oxidoreductase [Amino acid transport and metabolism]
- ogt (Rv1316c): methylated-DNA--protein-cysteine methyltransferase [Replication, recombination and repair]
- alkA (Rv1317c): bifunctional regulatory protein/DNA repair enzyme AlkA [Transcription]
- Rv1377c: transferase [Secondary metabolites biosynthesis, transport, and catabolism]
- Rv1378c: hypothetical protein [Defense mechanisms]
- fmt (Rv1406): methionyl-tRNA formyltransferase [Translation, ribosomal structure and biogenesis]
- fmu (Rv1407): 16S rRNA m5C967 methyltransferase [Translation, ribosomal structure and biogenesis]
- dnaE1 (Rv1547): DNA polymerase III subunit alpha [Replication, recombination and repair]
- Rv1587c: hypothetical protein [Defense mechanisms]
- Rv1588c: hypothetical protein [Defense mechanisms]
- Rv1702c: hypothetical protein [Defense mechanisms]
- Rv1765c: hypothetical protein [Defense mechanisms]
- Rv1833c: haloalkane dehalogenase [Function unknown]
- Rv1945: hypothetical protein [Defense mechanisms]
- Rv1961: hypothetical protein [Replication, recombination and repair]
- Rv2012: hypothetical protein [Function unknown]
- Rv2015c: hypothetical protein [Defense mechanisms]
- Rv2024c: hypothetical protein [Replication, recombination and repair]
- Rv2100: hypothetical protein [Defense mechanisms]
- Rv2119: hypothetical protein [Replication, recombination and repair]
- Rv2191: hypothetical protein [Replication, recombination and repair]
- Rv2308: hypothetical protein [Function unknown]
- Rv2308a: hypothetical protein
- Rv2312: hypothetical protein
- Rv2578c: hypothetical protein [Replication, recombination and repair]
- dhaA (Rv2579): haloalkane dehalogenase [Function unknown]
- ruvB (Rv2592c): Holliday junction ATP-dependent DNA helicase RuvB [Replication, recombination and repair]
- ruvA (Rv2593c): Holliday junction ATP-dependent DNA helicase RuvA [Replication, recombination and repair]
- ruvC (Rv2594c): crossover junction endodeoxyribonuclease RuvC [Replication, recombination and repair]
- Rv2717c: hypothetical protein [Function unknown]
- nrdR (Rv2718c): transcriptional regulator NrdR [Transcription]
- Rv2719c: membrane protein [Cell wall/membrane/envelope biogenesis]
- lexA (Rv2720): repressor LexA [Transcription]
- Rv2722: hypothetical protein
- Rv2734: hypothetical protein [Function unknown]
- Rv2735c: hypothetical protein
- recX (Rv2736c): regulatory protein RecX [Function unknown]
- recA (Rv2737c): recombinase A [Replication, recombination and repair]
- fadE21 (Rv2789c): acyl-CoA dehydrogenase FadE21 [Lipid transport and metabolism]
- ltp1 (Rv2790c): lipid-transfer protein [Lipid transport and metabolism]
- Rv2792c: resolvase [Replication, recombination and repair]
- Rv2885c: transposase [Replication, recombination and repair]
- Rv2886c: resolvase [Replication, recombination and repair]
- ung (Rv2976c): uracil-DNA glycosylase [Replication, recombination and repair]
- thiL (Rv2977c): thiamine-monophosphate kinase [Coenzyme transport and metabolism]
- Rv2978c: transposase [Replication, recombination and repair]
- Rv2979c: resolvase [Replication, recombination and repair]
- Rv3074: hypothetical protein [Defense mechanisms]
- Rv3190A: hypothetical protein
- Rv3198A: glutaredoxin protein [Post-translational modification, protein turnover,and chaperones]
- Rv3201c: ATP-dependent DNA helicase [Replication, recombination and repair]
- Rv3202c: ATP-dependent DNA helicase [Replication, recombination and repair]
- Rv3226c: hypothetical protein [Function unknown]
- Rv3263: DNA methylase [Replication, recombination and repair]
- lhr (Rv3296): ATP-dependent helicase [Replication, recombination and repair]
- nei (Rv3297): endonuclease VIII [Replication, recombination and repair]
- dnaE2 (Rv3370c): error-prone DNA polymerase [Replication, recombination and repair]
- Rv3394c: hypothetical protein [Replication, recombination and repair]
- Rv3395c: hypothetical protein [Function unknown]
- Rv3517: hypothetical protein [Function unknown]
- Rv3555c: hypothetical protein [Function unknown]
- radA (Rv3585): DNA repair protein RadA [Post-translational modification, protein turnover,and chaperones]
- Rv3586: DNA integrity scanning protein DisA [Replication, recombination and repair]
- Rv3644c: DNA polymerase [Replication, recombination and repair]
- Rv3714c: hypothetical protein [Transcription]
- Rv3776: hypothetical protein [Defense mechanisms]
- Rv3827c: transposase [Replication, recombination and repair]
- Rv3828c: resolvase [Replication, recombination and repair]

iModulon: WhiB4 iModulon
Regulator: whiB4
Function: Redox-Responsive transcription regulator that regulates protection response during infection
Category: Redox
Overlap with the known regulon: precision 18%, recall 41%
